Organism: Xenopus tropicalis
Source: Gene Ontology annotations
Aspect: biological process
Evidence codes: IBA biological aspect of ancestor

Genes annotated directly (3):
- LOC100496635 (excitatory amino acid transporter 2): involved in, IBA
- slc1a2 (solute carrier family 1 member 2): involved in, IBA
- slc1a3 (solute carrier family 1 member 3): involved in, IBA

GO term: L-glutamate import across plasma membrane
The directed movement of L-glutamate from outside of a cell, across the plasma membrane and into the cytosol.
Identifier: GO:0098712
Synonyms: L-glutamate import into cell; L-glutamate(1-) import into cell
Parent terms: is a L-glutamate transmembrane transport; is a amino acid import across plasma membrane
